Organism: Macaca mulatta
Source: Gene Ontology annotations
Aspect: biological process
Evidence codes: IEA electronic annotation

Genes annotated directly (1):
- IRAK3 (interleukin 1 receptor associated kinase 3): involved in, IEA

Further genes annotated to more specific terms (103):
EIF5A2, MAP1B, UBQLN4, PLEK, F7H478, TOM1, NES, KIF21A, FIGNL1, TNF, TLR9, SPAST, LMOD1, PLEKHH2, ASB2, TMOD1, ADD1, APC2, SCIN, EPS8, CRACD, AVIL, SHFL, ADD2, CARMIL2,
HDAC6, SWAP70, CAPZB, SCAF8, HDGFL3, PHF23, TMOD2, MAPT, ATG5, CIB1, PPP1CA, SCAF4, ATXN7, MAP1A, BMERB1, SHISA5, FLII, CKAP2, CLASP2, MAP2, MAP1S, CLEC16A, TAOK1, CAMSAP2, NAV3,
ADD3, CFL2, SETX, TWF1, CAPG, TMOD3, VIL1, LMOD3, GSN, CALCOCO2, STMN2, WNK1, UPF1, TTBK2, AURKB, CLASP1, ATG12, CERS5, CLN3, PIK3CA, LMOD2, SMCR8, CAMSAP1, CAPZA1, GAS2L1,
LOC695267, ADRB2, ACTN2, JMJD4, TBC1D25, CAPZA3, TMEM39A, APC, PPP1R10, OGFOD1, TMOD4, PRR3, MAP4, GAS2L2, FYCO1, VILL, GSPT1, TPX2, WDR1, CARMIL1, SH3BP1, KATNB1, CAMSAP3, TECPR1, ARHGEF2,
MTPN, CAPZA2, F2RL1

GO term: regulation of protein-containing complex disassembly
Any process that modulates the frequency, rate or extent of protein complex disassembly, the disaggregation of a protein complex into its constituent components.
Identifier: GO:0043244
Parent terms: is a regulation of cellular component organization
Regulates: regulates protein-containing complex disassembly
Child terms with annotated genes: regulation of translational termination (6); regulation of termination of DNA-templated transcription (7); negative regulation of protein-containing complex disassembly (62); positive regulation of protein-containing complex disassembly (26); regulation of COPII vesicle uncoating (1); regulation of autophagosome maturation (15); regulation of protein depolymerization (72)
